Organism: Homo sapiens
Source: miEAA, NPInter mature

microRNAs (15):
hsa-miR-132-3p hsa-miR-186-3p hsa-miR-205-5p hsa-miR-212-5p hsa-miR-22-3p hsa-miR-320b hsa-miR-320c hsa-miR-320d hsa-miR-425-5p hsa-miR-433-3p hsa-miR-4429 hsa-miR-532-3p hsa-miR-542-3p hsa-miR-613 hsa-miR-615-3p

microRNA set: NONHSAG008077
